# regulation of superoxide anion generation (GO:0032928)

Organism: Homo sapiens
Source: miEAA, GO Annotations indirect mature

microRNAs (34):
hsa-miR-203a-3p, hsa-miR-615-3p, hsa-miR-6742-3p, hsa-miR-99b-3p, hsa-miR-6852-5p, hsa-miR-642a-3p, hsa-miR-4279, hsa-miR-532-5p, hsa-miR-1343-3p, hsa-miR-4643, hsa-miR-6747-3p, hsa-miR-3199, hsa-miR-939-3p, hsa-miR-365a-5p, hsa-miR-3182, hsa-miR-486-3p, hsa-miR-8052, hsa-miR-5190, hsa-miR-23a-5p, hsa-miR-498-5p, hsa-miR-642b-3p, hsa-miR-6778-3p, hsa-miR-4740-3p, hsa-miR-331-3p, hsa-miR-4722-3p,
hsa-miR-6727-3p, hsa-miR-6783-3p, hsa-miR-1976, hsa-miR-3074-5p, hsa-miR-23b-5p, hsa-miR-1468-5p, hsa-miR-365b-5p, hsa-miR-4766-5p, hsa-miR-7152-5p
